filtration diaphragm
Homo sapiens, Harmonizome dataset COMPARTMENTS Text-mining Protein Localization Evidence Scores

A specialized cell-cell junction found between the cells of the excretory system, which provides a barrier for filtration of blood or hemolymph. (Gene Ontology, GO_0036056)

Set type: cellular component
Association: protein-cellular component associations from automated text-mining of biomedical literature
Measurement: association by text-mining

Genes (98):
NPHS1, NPHS2, CD2AP, KIRREL1, ACTN4, SYNPO, TRPC6, TJP1, KIRREL2, LMX1B, KIRREL3, DDN, WT1, IGSF5, SOX12, ALB, WTIP, RALGPS1, FYN, MAGI1, SH2D4A, LRP2, PLCE1, SMPDL3B, PLEKHH2,
ACE, STOM, PODXL, EFNB1, PLXNA1, RARA, RASSF6, FAT1, SH2D5, SEMA3A, KCTD7, ARL4C, VEGFA, SDK1, MAFB, TRPM6, MAGI2, CMIP, CASK, IQGAP1, VASH1, ILK, CLIC5, MYH9, SV2B,
TCF21, CRIM1, ZHX1, SEMA3B, CTTN, VANGL2, ABRA, RBBP7, SRC, PARD6A, RAPGEF2, CTSL, EZR, AMOTL1, AKT1, PLA2R1, COX6C, STS, PLXNA2, CXADR, PICK1, S100A4, PDSS2, EHD3, MYO1E,
TNS2, MYO1C, XPR1, THY1, COL4A5, TGFB1, KCNMA1, CFL1, CMAS, SRA1, CLDN6, SOX11, CTNND1, COL4A3, LRRC7, INF2, VDR, IFITM2, SOX4, MAF1, LAMB2, SMARCAL1, PHB1
